# hESC differentiated to anterior foregut, dataset: d4a54cfb57b85eba758c9c93c6831b4d

Organism: Homo sapiens
Source: Enrichr library Enrichr Users Contributed Lists 2020
Set type: gene lists contributed by users
Resource: https://maayanlab.cloud/Enrichr

Genes (595):
ACTA1, ACTG2, ADAM28, ADAMTS1, ADAMTS17, ADAMTS5, ADAMTSL5, ADCY8, ADORA1, ADPRH, ADRA1A, ADRA1D, ADRA2A, ADRB2, AGBL1, AGPAT2, AGR2, AIM2, AJAP1, AK5, AKR1C1, AKR1C2, AKR1C3, AKR1C4, ALDH1A3,
ANK2, ANKMY2, ANKRD7, ARHGAP23, ARHGAP24, ARHGAP26, ARHGAP31, ARID3B, ASS1, ASTN2, ATP12A, ATP1A2, B3GALT1, B3GALT5, B3GNT2, B3GNT9, BBOX1, BIK, BMP3, BMP4, BMPER, BNC2, BST2, C1GALT1, C1QL4,
C1QTNF1, C3, CA10, CA2, CACNA2D2, CACNA2D3, CACNA2D4, CADM2, CADPS2, CALB1, CALCR, CASQ1, CAV1, CCDC178, CCDC81, CCR1, CD34, CD44, CD9, CDH4, CDHR1, CER1, CFTR, CHGB, CHRDL1,
CHST7, CKMT1A, CKMT1B, CLCA1, CLDN1, CLDN19, CLEC14A, CNN1, CNTN5, CNTN6, CNTNAP4, COL10A1, COL13A1, COL19A1, COL6A4P1, COL6A4P2, COL8A1, CPEB2, CPED1, CPNE2, CPNE8, CREB3L1, CRIP1, CRIPTO, CRIPTO3,
CRYAB, CSGALNACT1, CSNK2A1, CSNK2A3, CSPG4, CTTNBP2, CX3CL1, CXCR4, CYP1B1, CYP2J2, CYP4B1, DAB1, DACH2, DCHS2, DES, DGKK, DLG2, DLGAP3, DLX6, DMBX1, DMRTA1, DMRTA2, DNAJC22, DPP4, DPYS,
DRD1, DRD4, DTX1, DUSP10, EBF1, EBF2, EDNRB, EFNB2, EGF, EGFLAM, EGR1, EGR2, EGR3, EGR4, EID3, ELOVL2, ENDOD1, ENPP1, EOMES, EPHA3, EPHA7, EPHB1, ERBB4, ERMN, ERP27,
ETV4, ETV5, EYA2, FABP7, FAM124A, FAM222A, FAM43A, FAM78B, FBXO4, FFAR4, FGF10, FGF20, FGF5, FGF8, FHL1, FIBIN, FLT1, FMNL1, FOS, FOXC1, FOXG1, FOXH1, FOXI2, FRK, FRMD3,
FSBP, FZD5, GAB2, GAB4, GABRA1, GABRG1, GAD1, GAD2, GADL1, GAL, GAL3ST3, GALNT10, GCOM1, GDF3, GDPD5, GGN, GGT5, GIPC3, GIPR, GJA5, GLI3, GLIS3, GLP1R, GLUD1, GLUD2,
GMPR, GNG11, GPLD1, GPR183, GPR50, GPRC5C, GRAMD1B, GREB1L, GRHL1, GRIA1, GRIA3, GRIK3, GRIK4, GRIK5, GRPR, GSC, GSN, GSTA1, GSTA2, GSTA3, GSTA5, GUCY2F, GYG1, HAAO, HAS2,
HCN1, HDAC9, HESX1, HEY1, HMCN1, HMGCS2, HPD, HRH3, HTR2C, ICAM2, IER5, IFIT1, IFIT1B, IGFBPL1, IGSF21, IKZF2, IL11, IL12RB2, IL2RB, ILDR2, INA, IPCEF1, IRS4, IRX2, ISG15,
ISL2, ITGA2, ITGAV, ITGB3, JAG1, JPH2, KAT2B, KCNA5, KCNC3, KCNE3, KCNH1, KCNH5, KCNIP4, KCNJ15, KCNJ2, KCNJ6, KCNK13, KCNMB1, KCNN2, KCNS1, KIAA0319, KIF19, KIFC2, KLHDC8A, KLHL1,
KLHL14, KLK11, KRT14, LAMA2, LAMC2, LCTL, LFNG, LGI2, LGR4, LGR6, LHX2, LIMS2, LINGO2, LIPG, LMCD1, LMO3, LMO7, LMX1A, LOX, LOXL2, LPL, LRG1, LRRC2, LRRC24, LRRC3B,
LRRN3, LURAP1L, LY6E, LY75, LY75-CD302, MAB21L2, MAF, MAFB, MALL, MAN1C1, MAP3K6, MB, ME3, MFAP4, MIR302B, MMP23B, MN1, MRGPRF, MST1, MST1L, MST1R, MT1X, MT2A, MTUS2, MYH11,
MYH6, MYL7, MYLK, MYO3B, MYOCD, MYOZ1, MYRIP, MYZAP, N4BP3, NCALD, NCCRP1, NCKAP1L, NEBL, NECAB1, NECAB2, NFATC1, NFIA, NGF, NGFR, NKAIN2, NKX2-2, NKX2-3, NLGN4X, NLGN4Y, NOS2,
NPAS1, NPAS4, NPFFR2, NPY, NQO2, NR3C1, NR4A2, NR4A3, NRG1, NRN1L, NRP2, NT5C2, NT5DC1, NTN1, NTS, NUDT8, NXPH4, NYNRIN, OIT3, OLFML2A, OPTN, OSBPL10, OSBPL3, OTOF, OTOGL,
OTX1, OTX2, OXCT1, P2RY1, PADI2, PALM3, PAQR9, PAX6, PAX7, PAX9, PBX3, PCDH1, PCDH19, PCDH7, PCDH8, PCDH9, PCDHAC2, PCDHGC5, PCOLCE2, PCP4L1, PCSK1, PCSK5, PDE2A, PDE4B, PDE6C,
PDE8B, PDYN, PEG10, PGF, PHYHD1, PI15, PIK3R1, PITX2, PLA2G12B, PLCB2, PLCL1, PLCL2, PLK2, PLLP, PLXNA2, PNCK, PNMA3, PODN, POLR2M, PPEF1, PPP1R3B, PPP2R2B, PRDM6, PRICKLE2, PRKCB,
PRKG1, PRKG2, PROM1, PRR16, PTCHD1, PTGER4, PTGFR, PTGS1, PTK2B, PTPRE, PTPRG, PTPRH, PYGL, QRFPR, RAB31, RBP2, RBP4, RCAN1, RELB, RERG, RGS16, RGS6, RGS9, RHOH, RNF152,
ROR1, ROR2, RPRM, RS1, RTN4RL1, RYR2, S100A4, S1PR5, SALL1, SAMD3, SAMD4A, SAT1, SCEL, SCGN, SCN4A, SCN7A, SCN9A, SCUBE1, SEC14L2, SEMA3F, SEMA6D, SERPINE2, SERPINI1, SERTM1, SFN,
SFRP2, SGK1, SH3TC1, SHISA2, SHISA6, SHROOM4, SIK3, SIX1, SIX2, SIX3, SKIDA1, SLC13A4, SLC16A12, SLC16A8, SLC1A7, SLC22A15, SLC22A3, SLC2A14, SLC2A3, SLC35G2, SLC38A4, SLC38A5, SLC38A8, SLC4A11, SLC6A17,
SLC8A1, SMIM10L1, SNCA, SNCAIP, SOCS6, SOD3, SOX10, SOX2-OT, SOX3, SPAM1, SPDEF, SPHKAP, SPRED2, SPRED3, SPRY1, SPRY4, SPSB1, SSTR1, SSTR2, ST8SIA2, STAP1, STK39, STOM, SULT2A1, SV2B,
SYT11, SYT2, SYTL5, TACSTD2, TAGLN, TAL2, TAT, TBR1, TBX1, TBX20, TCF7L1, TDRD7, TENM2, TFPI2, TGFBR3, THRB, THY1, TLE4, TLL1, TMED7, TMED7-TICAM2, TMEM132B, TMEM132D, TMEM163, TMEM190,
TMEM63C, TMOD1, TMPRSS13, TMT1B, TNFAIP3, TNFRSF11B, TNFSF4, TNIK, TNNT1, TNNT2, TOR4A, TPD52L1, TRA, TRAC, TRDN, TRIL, TRIM38, TRIM47, TRIM6, TRIM9, TRPM3, TTC29, TXNRD2, UBALD1, UNC5D,
UST, VGF, VGLL2, VIL1, VLDLR, VRTN, VWA5A, VWC2, WDR72, WFDC2, WNT6, WNT8B, XK, ZBTB7C, ZFP36L2, ZFP42, ZIC2, ZMAT4, ZNF385C, ZYG11A
